Organism: Homo sapiens
Source: DisGeNET, all sources
Class: Disease or Syndrome

Score 0.3 or more (1):
IL6

Score below 0.1, mostly text-mined (21):
VEGFA, IL6R, MUC1, MLYCD, SMUG1, AR, CD48, FUT4, HLA-C, IL1A, IL1B, IL6ST, JAK1, GNE, ODC1, TLR4, HMGA2, MYOM2, ABCG2, LRPPRC, CXCL13

Disease: Angiolymphoid hyperplasia
UMLS: C0017531
